Organism: Homo sapiens
Source: Gene Ontology annotations
Aspect: cellular component
Evidence codes: IBA biological aspect of ancestor; IDA direct assay

Genes annotated directly (1):
- ZNF207 (zinc finger protein 207): is active in, IBA | located in, IDA PMID:26388440

GO term: spindle matrix
A proteinaceous, nuclear-derived structure that embeds the microtubule spindle apparatus from pole to pole in a microtubule-independent manner during mitosis.
Identifier: GO:1990047
Parent terms: is a cellular anatomical structure; part of cytoskeleton
